Melanoma associated antigen, MAGE, N-terminal
Homo sapiens, Harmonizome dataset InterPro Predicted Protein Domain Annotations

Link: https://www.ebi.ac.uk/interpro/entry/IPR021072
Set type: protein domain
Association: protein-protein domain associations by sequence similarity to domain signatures
Measurement: association by computational motif search

Genes (21):
MAGEA8, MAGEB3, MAGEB10, LOC100533997, MAGEB16, MAGEA9, MAGEA10, MAGEA11, MAGEA1, MAGEA3, MAGEB1, MAGEA4, MAGEA2B, MAGEB2, MAGEB18, MAGEB17, MAGEA6, MAGEA12, MAGEB4, MAGEC2, MAGEB6
